Organism: Mus musculus
Source: miEAA, miRWalk GO mature

microRNAs (23):
- mmu-miR-125b-5p
- mmu-miR-146a-5p
- mmu-miR-15a-5p
- mmu-miR-16-5p
- mmu-miR-17-5p
- mmu-miR-181a-5p
- mmu-miR-182-5p
- mmu-miR-190a-5p
- mmu-miR-19b-3p
- mmu-miR-26a-5p
- mmu-miR-29b-3p
- mmu-miR-301b-3p
- mmu-miR-31-5p
- mmu-miR-324-5p
- mmu-miR-326-3p
- mmu-miR-340-5p
- mmu-miR-34a-5p
- mmu-miR-362-5p
- mmu-miR-425-5p
- mmu-miR-455-3p
- mmu-miR-466h-5p
- mmu-miR-503-5p
- mmu-miR-9-5p

microRNA set: GO0007368 determination of left right symmetry
